Transcription factor: ZNF580 (zinc finger protein 580) (part 2 of 3)
Species: Homo sapiens
Database: TFLink, small- and large-scale evidence

Targets, continued:
ITGA1 GART CEMP1 MFAP1 ZNF615 CSNK1A1 ATXN7 BRCA1 CAT CENPM ZKSCAN8 BRAF KNL1 IPO8 CCDC92 PMPCB B3GNT4 EIF4EBP2 RB1 TIRAP RAB3C CLCN2 AKT1S1 ZNF587B DOCK4
AHDC1 LAMTOR1 RAB35 MKRN1 ASGR1 CEACAM1 VWA1 ZBTB4 OSR2 TMEM87B CPSF1 ETHE1 SLC29A1 SEC22B PPIB DIAPH3 CDK6 NFYC NECAB3 RSRC1 ADAT1 ISLR2 ABCF3 SPOCK2 AP1B1
GK HEBP2 UBE3A SHH MED16 OTUD5 DPCD NUDT13 APOH TSR3 LBX2 MYL6 TIMM23B TLE1 CFAP97 MCCC1 JRKL ASPHD1 RSPH4A RPL14 GUCD1 CTPS2 EXD2 DNAJC25-GNG10 CRTC3
GABPA GDF15 RNF6 TINF2 SKIC3 TMEM175 DEF8 RBM8A TTC14 RASGRP1 PKNOX1 DXO ST7 TFDP2 BAK1 ESRRA ATAD2B HBP1 NBR1 FAAH PRLHR SCLY GSX1 SBF1 BRD4
RNASEH2B BABAM1 ZNF805 ENAH SUPT20H NUDCD1 GOLGA8A KANK2 TPRA1 MAP2K1 C15orf40 UBA1 TMEM102 CDC42BPG USP10 UBXN2A RERGL RPL30 AFDN HNRNPF ARFGAP1 ARMC8 PPP1R3B RHOG DGKA
SCOC SLC25A30 IMPACT BLM FRS2 POM121 SLC22A15 VEGFA YIPF2 NID1 RWDD2B GAS2L3 THAP10 NUDT18 DRAP1 CHRNB2 SERPINE2 IL17D ARID5A CD46 PCDH9 MAPT TFEB PTGES3 ZNF44
RAB3D LRRC27 LIN28B KRABD2 ESYT1 BAIAP2 PIAS2 UBE2G2 MRPL1 EPN1 MIF TNKS2 P2RX4 ZC3H13 AVL9 ASPM FLYWCH2 SLC2A11 BDH1 HUWE1 CCDC25 ABCA5 EIF1AD ADPRHL1 MRPS34
ANKRD62 NOM1 RALGAPA1 SULT6B1 RBM42 STIMATE-MUSTN1 ACBD5 KRI1 THG1L GPR21 RAPH1 SCGN CWF19L1 RBM34 CRB3 PHB1 HMGCS1 OSBPL10 BLOC1S5-TXNDC5 BUD23 ZNF221 MRPL11 GOLGA3 GOLPH3L YWHAQ
CFAP57 NIPSNAP3B RPL35 KAT5 PTPN4 GRWD1 ODR4 ANO6 DENND1B REV3L TUBGCP3 PLEKHM1 HAPSTR1 SLC36A4 CKS2 GOSR2 FLCN SLMAP GTF2A2 TAP2 RNF2 SLC71A3P PHTF2 SRP54 TMEM232
ARHGEF28 PGM2L1 OTX1 STX16-NPEPL1 CENPL CREB3L2 KPNA1 ZCCHC4 ADD1 ABCG5 MMP17 SH2B3 FAM13C SPTLC2 PMM2 TIGD4 DGAT1 ZNF558 UPF3B ETV4 TRIP13 OTUD3 CCL20 LPIN1 SKP1
NUP43 TMEM143 CAPZA2 ZNF562 FBRS SEC24C LNX2 AP1AR CES2 RPS3A FBXW11 DAGLA ZDHHC21 POMGNT1 CAST CEP15 TP53 NCAPG ZNF493 RNF227 HACL2 MRPL24 KLHL32 ZNF605 HS3ST3B1
USP38 HMGN1 KAZALD1 HNRNPUL2 CCNB1 TMEM147 MRPS35 SSRP1 ENO1 P3H3 MINDY1 NPDC1 ZNRD2 ZNF721 ABCG8 ZNF79 CISH RGS3 LONP2 TMEM144 NBDY CSNK2B NPAS2 TIAL1 HTR1A
STX12 LRRC57 CASP7 CILK1 ELMO2 PTOV1 UBR2 IGF2BP2 SEMA6D RASGRP2 ANKZF1 SLC25A46 CTDSP1 ACTB MAPKAPK3 EBPL UQCC4 TTC3 PNP IFTAP KIFC1 TRIM50 ANKS4B SLC25A5 SRSF10
GLRX3 AKAP12 VASH2 POLD4 PTGR3 ETFA DNAJC10 KDM6A TTLL1 CALCB COQ10A ANXA2 NBAS TRAPPC11 MCRIP1 FILIP1L SLC22A16 ZNF160 ZNF501 PHYHD1 PRSS27 TRADD VSIR OTUD4 SLC47A2
CLOCK ZZZ3 SHROOM1 POR ARID1A CLPTM1 DYRK3 NDUFV2 ZNF281 PIK3IP1 OSGEP KBTBD6 TMEM35B GDPD1 CRIPTO FMNL2 TDRD7 TTLL11 PKN2 RUFY1 SLC2A3 RRAGC FNTA KIF3B STAT6
CHEK2 PTRHD1 BRWD1 PSMD1 KCTD6 SNX30 PLCD1 CLK2 SIN3B SPEN CPNE3 TLCD3A SSB FXYD2 MAP7D1 RABL2B AMZ2 GEMIN2 MIA2 TMED3 RESF1 P4HA1 CLDND2 BCDIN3D SRRD
F3 PHF7 SFR1 NDUFAF7 ST13 CPNE1 EIF3L TMEM14B MCPH1 ZNG1A PUSL1 GAMT ARV1 L2HGDH CNOT9 WDR25 ANAPC4 MTARC1 SGSM3 ABHD14B TRIAP1 NBPF1 PPEF1 TCF7 KIF4A
MTG1 ZNF391 AANAT TNFRSF10D CTNS PCYOX1L CALM3 ARPC2 SFN CMPK2 ZNF596 HAPLN2 NTMT1 DNAJB9 DCUN1D1 IFT172 ARHGAP29 ZBTB33 DGAT2 PEX5 APOBEC3F CYP1A1 RABEP2 ACAA1 SEZ6L2
BTBD16 GFM2 ITFG1 COLEC11 CDCA8 GPR108 STARD13 MED15 RRM1 CIB2 MGLL PPP1R7 SRPK1 PISD SLC7A11 ZNF184 PKHD1L1 DPY19L3 FBXO30 TDRD10 HMGA2 RABGAP1L NUP37 SHC1 RRM2
PRPF31 ATAD2 MED30 MFSD1 ZNF114 MYO6 SNAI1 MAFK DHX8 SCNN1D CHCHD5 RPAP2 CAPNS1 TIGIT GINS4 DDX47 WDR36 NKIRAS2 MKLN1 C11orf98 LARP1 NRXN2 MCM3 SF3A2 DUSP14
LRTOMT ZNF846 PROCA1 RER1 CTNNBIP1 HSD17B11 ITGB1 SACM1L NRL MIB2 SFT2D3 GDPD5 NRP1 CD247 SPOCK1 TNPO1 NEMF PKD1L2 TBX6 KLHL12 MPI GNE DOC2A PPAN SLC22A4
IGLV4-69 SERPINA12 NEDD9 COQ7 MITD1 NHSL3 NCAPH2 PFN1 SMIM29 DHFR2 CRY2 PITX1 KIAA1614 SMCO4 SS18L1 NETO2 RFC1 ANKRD36B NXF1 FMO4 PSMD14 MAP3K13 LARS1 CTBP1 DNTTIP1
ZW10 SCRN1 RNF186 MAP3K6 ZNF334 LEPROTL1 PDLIM7 FTCD SIAH2 RTL10 ZNF626 NIFK CNOT7 ZNF486 IQGAP1 PSMB10 PPP2CB CUL9 PAXX IGFBP1 MEMO1 HSPB1 CYBA TAMM41 EMX1
ZNF530 MAX KCTD20 PRDX1 FAM53C TTK CDR2 IL1RAP ANKRD24 NEURL3 TPCN2 NUBP2 NFKBIA VSTM2L SIRT4 KIAA1549 NPM1 SMARCD1 TERF2 MTRES1 PIEZO1 CAMK2D RPS4Y1 RAP1GAP ROBO3
TRUB2 ERO1A FDXR CIAO1 KRT8 ZNF337 PTBP3 PSME3 SDC4 BAD PRPF19 HMOX2 DTWD1 GALK1 MAPRE1 RCC1 ZNF284 PPP1R37 CDC25C NUTM1 MC5R DDX1 RASA2 NDUFB9 COXFA4L3
CCDC22 PRKCG CCND3 TMEM135 ZFP37 RAB40B ENY2 HECTD4 SMAD2 CISD1 FMNL3 SIAE CCNH HHATL PIEZO2 MTERF3 MSRB3 RAB11B MEGF9 MBTD1 NANS GNAL PTCH1 XAB2 USP14
COL9A2 PITPNM3 KANTR LAMP2 LSM7 GADD45A GALM C19orf25 RHOT2 TAF11 TPRX1 MAF ZBED8 PPCDC RPS23 THADA WNT8A SGPP1 ELL2 DTX4 ARSK EEF1B2 SYP ITGB2 ZBED6
RAB11FIP5 GM2A VSNL1 DIP2A CCDC14 UAP1 HOXA3 SCARB1 PGGT1B ZSWIM3 MOCS1 OXSM KCNC4 APOOL C22orf39 SPINT2 MPDU1 CCDC83 ITPRID2 LIPG ZNF25 ZSCAN22 NOTUM PTPRS ARPC4-TTLL3
TUT7 CRK GEMIN6 NISCH SBDS HIVEP2 STMN3 SH3RF1 GPR107 SNX22 GNPNAT1 SERGEF SLC39A8 NAT8 SPIN1 AP1G2 BCAS2 PLIN4 IL17RE PDE12 EME2 UBE2M MLYCD ACCS OTUD7B
SUPV3L1 LAPTM4B HMG20A KDM7A SENP2 IMPA1 RABL3 ZMAT2 OAZ2 MRM2 UROD EXOSC4 TAF5L PHTF1 EHD4 SPATA6L TEFM SLC33A1 LZIC LSS SLC22A17 BATF3 TFB1M NDUFB5 KMT2E
PLAG1 MACROH2A2 BCL6B CD2BP2 EEF2K VIP ZFTRAF1 GCFC2 SEMA4B C11orf65 PRNP ABHD10 SLC67A2 RUSC1 EIF2B1 STKLD1 NUCB1 THEM6 NKRF RNASE11 CERS6 LDB1 ARMC5 INHBE SEMA3B
BOLA1 TTC31 PDCL3 FAM229B SRSF8 TP53I11 PIGS DFFA GTF3A ZNF607 NACC1 GDF9 SLC25A25 PLOD1 FKBP3 LRRC75A TNFRSF1A CGB1 ZNF442 RAD18 RFK IFFO2 BCL10 RABGAP1 METTL2B
FABP1 EPS8L2 GTF2IRD1 SACK1G PHLDA3 C4BPB PTPN23 ZNF227 SLC8B1 GATC AP2S1 UBE2D3 ARF3 INPP5K KDM5C BAZ1B GARS1 HLA-C TMEM203 PPM1K ELK4 TDP2 RPS8 ARCN1 CFAP74
SLC34A1 GOLGA7 RPS27A NEU3 CLDN19 GYS1 CDC45 SNRPA1 TMEM243 HNRNPA0 RAB4B TRA2A LRP6 AVPI1 CLCN5 KCNJ11 TBC1D10A SLC25A38 SLC35B3 SERTAD1 ZNF616 SLC7A6OS TTC27 COPB1 GFER
TP53BP1 ABCF1 HIRIP3 SPRYD3 SCAP ABCA2 PLPP5 TLK2 DIP2B PDLIM5 UCKL1 TMEM39A ANKRD10 CFLAR TM4SF5 ADIPOR2 ASXL2 XPO1 NOC3L CFB TMEM50B STK4 BECN1 ZER1 FKBP4
SRSF1 RNF130 GINS3 ZNF460 FASN RELT GNB5 ARFIP2 RPL23 PTPRO ENDOV PPARD ASF1A GNMT TRIM26 POP1 UBE2F GPR6 IGKV6D-41 BEX3 SNRNP48 RPL10 MRPS18A CNOT4 NCOA6
ADCK1 TMEM160 DSC2 ADGRA3 ZNF146 BHLHE40 RAP2B RAB5C RFT1 KCNH4 DNAJC3 RPS21 PFKL ZNF468 LNPEP ADPRM U2SURP NOP14 YTHDF1 DCAF1 TMEM256 BPGM NR4A1 OGDHL PEG3
RBM41 ROBO1 PGM3 NHLRC1 SLC25A33 ADAM17 ZNF551 SEPTIN9 IKZF2 C1orf159 DCP1A DHRS4L2 IZUMO1 CEP135 ILKAP SPATA1 H2AZ2 SPECC1 ATP5MF-PTCD1 GGPS1 STX18 DHRS11 TMEM123 KLHDC3 PBX2
ARFRP1 PPIL3 IRF9 ECPAS ZNF579 ITM2B INO80B SLC35B2 NAGPA GADD45B TMEFF1 SMU1 PIK3R1 AKR1C1 SULT2B1 COPS7B IMPDH1 GRIFIN PPP1R3C SEPTIN10 TM2D1 ATG12 CFAP52 GNL3 BAP18
POLR1H RIMOC1 DERPC MRFAP1 C22orf46P NSD3 TAF3 BNIP1 PTPN9 RRP15 RMP64 SAGE1 MECR ARL2BP CAPN12 EGLN3 TULP2 CNNM2 ZNF292 TOE1 POT1 MRPS2 MYEF2 PALB2 RAE1
COMT KRT18 SHQ1 NRBF2 TTR BDP1 PIH1D1 EIF5A2 POLR2C RPL12 COA1 ILK HNF4G RING1 SYDE1 FARSA KDM4A GARRE1 UTRN HDIP1 ATG16L1 ANKS1A SLC38A12 CCDC12 RLIG1
RBP4 ANKMY2 MMUT ZNF552 RDH14 CUEDC1 ETFRF1 CCDC163 CCNG1 KAT7 TXNRD3 MFN2 HSD17B7 TBL1XR1 LMBR1 TTC1 C5orf24 RPL32 LCN10 SLC9A8 AP3B2 CSTF1 WFDC2 BCL2L12 ZNF283
ZSCAN25 GNPTG DYNC2H1 USH1G DOCK8 PSMF1 KBTBD7 ESYT3 S100A10 HSPA4L HEG1 ATP6V0B ZNF10 CEBPD CTPS1 PRDM8 PLPBP AATF NIT1 LINC02693 UBR4 AEBP2 FBXO27 SLC25A21 ZNF304
CFAP68 SERPINB8 MRPL17 SEC14L1 OBSCN-AS1 AHCYL2 IL11RA CDCA5 WWP2 CCDC47 SLC25A39 SPTB ICMT SLC26A10P DMKN LCN15 SEPTIN1 CHAF1B CSF3R GDI1 CLCC1 NGDN ZNF397 TP53RK SIRT2
VCF1 KCTD14 GANAB COLGALT1 C1orf35 SUMO1 SIGIRR ANKS6 LTN1 FAM86B2 RNASEH2A ELOF1 PAFAH1B3 GOPC NR1D1 MLEC PYROXD1 ZNF512 UBA52 SPRING SNRK MAP4K3 IFI6 IK LIPT1
TIMM22 DNAAF5 TXNIP CD74 MAK16 ZFR2 CRTC2 ZNF823 GLYCTK SAFB MAP3K3 MORN1 FANCG POU2F2 TXLNB LHFPL4 ADGRB3 C21orf91 CCNL1 GLCE SBNO1 LYPLA1 NOL8 SLC2A2 MRPL42
TMEM120B ESPNL ZNF791 GEMIN8 SH3D19 PSMB6 NTN4 CUX2 MTFR2 ZNF362 RNF7 CREM TXNDC16 SIRAL2 EIF5B CDK11A DST SNED1 IMMP2L TUBG2 SKIL GEMIN7 FBXO2 CARMIL2 GUSB
GATM SELENOH SART1 EPS8L3 H3C1 SLC2A4RG GTPBP8 FBXL9P CUL2 IQCE XPO7 PHF1 ARSG CCDC9 TBC1D2 ICAM5 MTIF2 BMAL1 TRIM17 DLX2 CHD9 SPIN2B ZNF20 PUS3 MDM4
CCDC191 EP400P1 SLC14A2 DIABLO SMARCC2 UROS TNFSF4 SPMIP4 PLCB1 KATNAL1 ZNF781 KANK1 HSD17B14 CAPG PDHB ARMC6 ACBD3 ZNF511-PRAP1 KHNYN TIMP3 ANLN TMEM170A CSNK2A1 ZXDC ZMYM1
SORT1 PHLPP1 TOPBP1 RAB21 HFM1 ADM ESPN BCL2L13 CEP63 SPRY1 C1GALT1C1L BRK1 ATOSB TMEM169 DPEP1 RPS29 CTBS PCNX3 MOSPD2 AURKAIP1 BANP NADSYN1 CCDC183 NR1I3 PPM1J
STUM FKRP ECD PSME2 GPR85 SLC25A29 ALDH7A1 KGD4 PATL2 SESN1 TRMT6 ZNF280D MANSC1 ITPR2 ZNF507 PKLR KSR1 MVD HCN3 CPE SCYL2 TFAM GNL2 MAP2 POC1B
BDNF SENP3 ABLIM1 PHRF1 WDR18 VAPB MTAP RHCE DHDDS RASAL2 ANXA5 AZIN2 SEC23B RSAD2 ZNF384 PSMD3 AFF4 ST20 RPP30 DRD3 DEAF1 CACTIN NSUN5 LRBA MT2A
MYO9B RARS1 CLSTN1 POM121L2 ZMYM3 TRIB1 ANXA4 EPHX2 OAF GSTO2 PMEL HSP90B1 TFPT ACSL6 ZWINT RPL27A SEC11C ERMP1 SMG7 PER2 NOS3 GATA4 KRAS TINCR SCN4B
USF1 CCNA2 HSD17B8 SNRPE SCAF11 ABCD3 TOP3B TLNRD1 ARID4B NEK10 CPAMD8 CCDC24 CCN1 TMEM266 SENP8 RIDA ZFP14 ETV2 NOL11 HS6ST1 PCF11 NEDD4L SLC7A6 TUBB2B C2orf42
NEK1 PTPRA PSMD13 RTF1 AKIRIN1 USP31 SLC25A16 MCC GRIK4 NUP54 CMC1 FAM220A ST3GAL2 DPH3 ZNF703 LDLR HSP90AB1 CHSY1 XXYLT1 DNAJC24 EPS15L1 NR2E1 SCG3 PLCXD2 AOPEP
CAND2 DNMT1 TYRO3 FLYWCH1 KIAA0319 ZG16B EIF2B3 DGKE WRAP53 COX11 NEK5 PEX5L MRPL14 GNAI2 FRMD1 SLC39A14 CHRNB4 PPP1CB MST1 CD37 XTBD1 DLST FN3K MTRF1L ALG5
TMC8 LRRC47 MYLK KIFAP3 ACVR1 MMAB PDLIM1 ZNF580 ETV3 THRB ANKRD44 ATP11A DET1 CHURC1-FNTB MTRR RNF5 CLPX MKRN3 TCEA2 FREM1 NUDCD3 ESRP2 MORN3 SLC35C1 BRPF3
MTCH1 CNIH3 CCDC144A ODAD2 GDAP1 SEPTIN7 DUS3L ZFPM1 MAGI2 MT1X STAT5A SMPD2 WDR77 CCNK PARP6 HEXB KMT5A WDR70 SERPINB1 PLEKHH1 POLR2B SERAC1 EIF4G2 ZCCHC24 PHOSPHO1
EIF4EBP3 CHAF1A FAM222B NELFB WNT11 CARS1 ADAMTSL2 SRP14 SOX7 DEPDC5 ARPC5L BRD9 STIM2 ZNF440 RPGRIP1L SLC35E2A FLAD1 RPS6KB2 NXPH1 RAP2A CNTD1 GRB7 TMEM14C SNORC PDIA4
POLR3H BTRC GBF1 SRRM3 TMEM132A CFDP1 VPS16 BLOC1S3 TET1 SUGCT DOT1L ARHGAP5 TUT1 SLC25A10 ANKDD1B OVCA2 AMPD2 C1orf56 NCOR1 NOL10 RBFOX2 NDUFV3 CKB SOBP ORC5
CPB2 ATRN ARRB2 FNIP2 EXD3 TMEM200B VCL RCE1 EVC ASH1L DPM3 TET3 PHYKPL THAP5 SPATA2 NABP1 ZWILCH SSR2 ANKRD31 WAC ACSL5 CEP128 L3MBTL3 RNF38 MDP1
ALDH2 NAV2 ZNF500 ZNHIT3 HIRA ZBED3 ERAP1 RAB3GAP1 PRMT9 AMMECR1L ARHGEF1 CPLANE1 HGD ALDH6A1 TIGD5 TARS3 OSER1 NECAP1 CUTA ABHD14A-ACY1 CRYM ZSWIM7 NCAPD3 SND1 EIF3I
KATNAL2 ZFYVE28 FAHD1 CNDP2 GHRHR ABCD1 CNEP1R1 MED10 HAL ZNF782 GPHN PHYH METAP2 ATG9A EGR2 PPIL6 NUFIP1 NAE1 CTDP1 SH3BP4 PPP4C LAMTOR2 MBNL3 MORC3 CPSF3
ZNF638 BARHL1 TMSB10 NEU1 SERPINB6 CDKN2C MLF2 SLC25A11 MICOS10 CD7 LAS1L KPNA7 ASF1B BRME1 MAPRE2 SUGP1 GET3 TMEM272 VILL HOXA5 NR1D2 TFR2 RP9 ATP8B3 MADD
SDHD EFNA3 GPATCH2 RERG DNAJB1 FOXA1 ADH4 ZCRB1 DIS3 KBTBD8 RAB27B LYRM1 KHDRBS1 KLHL9 JRK C3 PLA2G4B PSMD7 THNSL1 CDH23 CDC25A POLH AP1S1 TCFL5 PKIB
CCDC137 CHORDC1 PALM2AKAP2 FAM184A TRIM67 SLC39A6 ATP6V0C CLCN4 AHNAK BACH1 LIME1 CNTNAP2 GLA NDRG3 FBXO43 RPUSD4 TPP1 ZNF789 MRPL51 PPIG ZNF582 GAR1 RBM38 SETMAR CBX7
RUFY3 MYL12A CSAD REXO4 PLEKHB1 HAX1 DLC1 CLTC NFKBIB TSLIG2 SUPT5H CEP120 TPST2 CD274 CPSF7 ST6GALNAC4 PKM SNU13 ZNF860 NUDCD2 USP6NL POC5 FLNA ARRDC3 PSMD11
CLIC4 AZIN1 SNTG1 PDK4 SIX4 LAMTOR5 NOMO3 CXXC5 ANKRD46 SF3B1 RAB1A ZFYVE27 AQR ARHGAP25 NEK3 AP3M2 LEPROT RARS2 SEC14L2 DDX42 CHMP1B ABHD3 NDUFC2-KCTD14 SAP18 SELENOK
SHMT2 FANCI RRAS ALYREF TMEM205 SLC51B LRRC61 SH2B1 POLQ MRPL19 PPP4R1 ASB1 PAF1 PTPRM DCPH1 ZBTB10 MFF ZMIZ1 HEATR3 PON2 ZCCHC2 KCTD5 TMEM72 STAM2 THSD4
MEF2D GGCT SLC9A7 GPT FADS2 DLG2 MRPL34 REX1BD ITGAE RC3H1 SYNGR4 RNPS1 FBXO16 CARS2 RHOQ CDK19 POLR2J3 APOC2 CCNJL CASKIN2 REP15 GLRA1 CTSD CT62 FAM149B1
CDK7 SMARCAD1 CPSF2 NUDT7 ASB13 DGKD COPS2 EPOR PKN1 PER1 CEP131 C8orf33 RERE DKKL1 STON2 SERINC1 PAQR9 TMEM167A TMEM161A RMND5A ECT2 GSKIP SPOP PDIA5 GLUL
VIRMA NBPF11 CTNNA1 PPARGC1A CIAO3 POC1B-GALNT4 RPS6 ANKRD50 C17orf100 USP54 ELOVL1 HMMR ATG2A ENSA DAG1 CWC25 IGF2BP3 MAP4K5 GALNT1 TRMT44 NR2F1 GLI1 GLRX2 RXYLT1 TMEM182
GCNT2 BCAR1 FAM120B ELP2 ZNF649 CRIM1 DPM2 FANCE DENND4A ERV3-1 DBNL PEPD BCAM FAM110B SOS2 SLC38A2 HIPK1 ACADVL BAZ2B GALNT2 WDR73 TOGARAM2 GPATCH3 ZNF318 BTF3
KCNQ2 TAF1C ZNF197 ERP44 BBOX1 CDON BRCA2 MTERF4 SLC30A10 GNAS MMRN1 SCG5 SPRY4 LRRC8B NRSN2 MELTF PLXDC1 ITGA7 RPRD1B CYP19A1 ZNF668 ARPC3 BET1 CCDC144NL LIMA1
SYNPO2 PIP5KL1 INAFM1 COX15 FBXO21 ZNF276 GIT2 HARBI1 SMAD3 IQANK1 ZNF775 SYT4 SRGAP2 TPMT CUL5 TEX9 CCDC127 ERP29 ZMPSTE24 TM9SF1 KIF12 QARS1 ZEB1 ANKS3 CENPH
LYZ STARD3NL UBE2V1 HPN CSNK1G2 SHC2 ZNF555 TXNDC5 GPI GPR137C OGFOD3 ZNF564 TCTN2 BZW2 PDXK MIDEAS HADHA PRPF6 ZNF528 PTCD2 DDAH1 VASP MRO EGLN2 HIBCH
PFDN4 GABRE PSORS1C1 HOMER2 PIERCE2 JMY NAXD SLC25A18 SLC7A5 MTNAP1 GJC2 DHX9 EVL DMAC2 UQCR11 CPD RCAN1 HOXB3 FNDC3A FHAD1 IQCC SLC60A2 PPP6R1 GPBP1L1 SEMA3G
RNF216 RRP12 PSMG2 SNAPC5 CLN3 RPL36 RYBP SFSWAP SORBS2 SRSF6 DFFB PDK1 SLC38A11 ITPRIPL2 LSG1 PHOSPHO2 ZNF350 HDAC10 NDFIP1 ZNHIT6 RBM23 CCDC117 RDH10 NUP214 FAM222A
EPHX1 DPH6 ARIH1 VWA7 ELAC2 CORO7-PAM16 TMEM63A CEP162 DYNC2LI1 FAM185A ARHGAP45 KCTD9 OPA3 MED23 LARGE2 EXOSC1 SRFBP1 PSMA3 MYH10 FNDC3B IFT74 WBP1L ITGB3BP NKIRAS1 MYCL
RELN C6orf89 CCSER2 TMOD1 C14orf93 SPATA17 TOMM20 TGIF2 SPRYD4 CENPS TOP1MT CDC42BPA UBR1 MST1R RFX4 ZNF660 LCN12 CSPP1 ABCC2 PPP5D1P STAT5B MDC1 MSH5 TMEM223 GPD1
ARMCX5 RPP21 RPL5 LTA4H SYNRG ZBTB49 MDH2 TMEM18 SLC30A6 DDB1 PPHLN1 MASP1 MED14 ONECUT2 RND1 TMPPE NEK7 FZD2 PIP4K2B CNOT1 ARMH4 FAM53B TNFRSF10A KARS1 POFUT2
PLIN3 CLP1 ZBTB1 GOLGA1 S100A4 SERPINI1 KDM2A SIRT7 ANAPC16 SUFU NCBP2AS2 RFXANK ROR1 IRF2BPL ZNF521 DYRK1A PSPH FOXA2 SH3PXD2B TSHR FBXL4 BICRA POLR2E EDEM2 PREPL
AFG2A GPS1 ZNF593 SAC3D1 AGXT SMIM26 PRPF3 SELENOP GAPDH MTR CAMSAP1 MECOM GLUD1 FANK1 DPY19L1 UBAP2 RILP SUGP2 AGL MB LRRC37B ANO3 SH3BP1 HSPA12A EIF4ENIF1
ZNF19 TPH2 SCARA3 URM1 ADRA1D ZNF672 GRB14 PARD3B COPG1 SENP1 SRGAP3 RRP8 UCHL5 LSM14B RADIL FBXW2 TMEM121 ITGAV B4GALT5 PARG METTL13 MAP1LC3B CADM1 APPL1 DUSP28
MYO5C BPNT1 CST9 CEMIP2 FBXL17 TRIM28 COQ6 LUC7L2 SPIDR RFFL SCLT1 PPP1R9A C19orf12 TOR1AIP1 TTC19 FBXL5 AJUBA UBE2B SLC5A2 SLC2A8 RWDD3 IFRD1 NR6A1 CTDSPL2 RAB11A
PLK5 NIF3L1 HAPLN1 TGS1 ZGPAT ANAPC10 STARD7 SHROOM3 KYNU SMG9 RUSC2 AARS1 PI4KB NGLY1 MRPL35 VKORC1 DUSP16 SSU72 CEP95 TTI2 LMBRD2 PARP16 ISG20L2 SIAH1 RSRC2
ERCC8 IDI1 ZBTB37 RACK1 CDKL4 TBC1D9B TRIM36 NARS2 PRRG2 TEX22 PPP1R13L PELO ARPC1B LATS1 HPCAL1 GPS2 UFD1 COL9A3 C1QL4 SMIM20 INIP GLIPR1L2 BHLHA15 TMEM216 TMX3
AP1G1 KEAP1 LRRC4C CCDC88C RFNG EIF4E3 TSNAX SERTAD3 PRKAB2 BANK1 PRUNE1 SMARCC1 RHOBTB2 MOV10L1 CCDC107 TIGD1 AHSA1 SENP5 OPRM1 TFRC ANO10 CDK4 TFCP2 GAN POLR3E
LTF PIGP ATP6V1G1 CGGBP1 SGSM1 CYP4V2 COMMD5 PDE5A ZNF821 NPRL3 DDX41 TBC1D12 DAPK3 MNMIP1 ZFHX2 RNF31 ACTR8 CAMLG SH2D3C ASIC3 OVGP1 PLIN2 INTS5 PHYHIPL PCGF2
CHKB CACFD1 EPB41L2 VTN PRODH2 EWSR1 VIPAS39 AKT2 R3HDM2 KLHDC7A MATN3 NR2C2 LRRD1 FIGN ZNF285 SFI1 ACSF2 HOXC5 DHPS MYDGF USP12 SLC20A2 ATG7 KRTCAP2 LAP3
SCML2 PIGQ RFC5 CMTM7 TMED10 MRPS5 BRD3OS HERC3 ZNF843 USP34 RAPGEF5 C18orf32 ANKHD1 SDC1 TVP23B MTRF1 DOHH VAMP2 QTMAN C11orf24 CXXC1 USP39 TJAP1 RSF1 NLGN2
ZNF780B NBEAL2 NUP205 EIF4G3 DSTN COMMD10 IL5 UBE2V2 MAML3 ATP1B3 ZNF687 KANSL1 SLU7 TBC1D19 VSTM2A CFAP70 UTP18 RAD51 ZDHHC4 DHRS13 MCTP1 PTPN12 RAG1 SGO2 INTS1
SEMA4G VMA12 DHX40 SEC23IP PLEC PIDD1 ZNF81 UNKL VMA22 EFCAB13 VWA5B2 TAF1 SRSF11 TLK1 TUBA4A EPM2A ARHGEF16 SDCCAG8 RECQL5 DTD2 SNX3 MBD1 WDR20 DDX49 SPON2
ZNF704 CLCN7 DNAAF3 MTHFD2L SMCR8 ANKRD28 MRPL9 BAG3 SERP1 DRC3 FCHSD2 CENPA NECAP2 AP5Z1 UBASH3B CLTB CDC42SE2 MON2 NELFE PHF12 BTN3A2 COPS4 MRPL50 DRC10 TMT1B
N4BP1 PRPF18 RAPGEF3 D2HGDH MRPL49 NUP93 MAD2L2 PALMD HMGB1 CYP8B1 AKR1A1 RCL1 ADAM15 DNAH14 RBMS1 PIGL GTF3C4 HSF2BP RETREG2 CCSAP CEP112 SNAP23 RFESD METAP1 DPAGT1
PPM1G MYBL2 ESCO1 ACP6 VPS35L TTC17 DGKG WDR37 DTNA CAB39 RNF145 DNMT3A USP7 FRG1 NKAIN4 DTNB SMIM14 CENPK TASOR GPAT4 GTF3C1 EHHADH APOA1 ENPP1 RHOC
CCAR2 ZNF416 TROAP SLC25A35 TOB2 TMEM242 SEC16B TIMCC CHIT1 MTRFR DNASE1 DCBLD2 ASNS PLEKHH2 LYSET RPL4 RAVER2 RBM3 VPS39 MAPK8IP1 BRIP1 SRF PIGZ H2AX C11orf71
MFAP3 PPP3R1 ZNF461 PHLDB2 PHGDH CRELD1 PPID CLUH ACSM2B ANP32A PIGA MAGEE1 CCT5 KLHDC8B LHX3 DPP4 DYNLT2 ELL SPC24 RSL1D1 RPP40 SMOX SP9 ZMYND12 INKA2
CNOT11 LHX6 ZNF354B UBAP1L IFI35 COX14 COA8 SPA17 CEBPA IKZF3 KIFC3 KDM3A CDIP1 ZNF713 CHTF8 COPA CELSR3 CDK2 RASSF4 TIMM23 MNS1 CHAC2 CCP110 RBMXL1 ERVK3-1
MIEN1 CCDC142 GOLGA5 KLB PAPOLG MYCBP2 TNPO2 NICOL1 FGA PLOD2 ERCC4 CDC42 SPTBN1 LIAT1 AHCY KRABD5 VCF2 GPC2 CSRNP3 DCP1B ZBTB26 CCDC66 SMPD4 CACNA2D4 ARPC1A
ZBTB25 ITSN2 WARS1 PSEN1 RNASEH2C SCAMP1 DCUN1D5 CCR1 TMEM121B SRSF7 TRPM4 NFKB1 TRAPPC2B NOLC1 ECI2 CYP3A43 HGFAC EAPP CHLSN CCDC138 SNX27 INTS2 BTBD18 UBAC1 FAM193A
TRAFD1 DHODH CCN2 MRPS25 TBCC TSC22D1 IL5RA NMUR1 VPS18 MAPK4 RAB8A PNN LRRC71 SREBF2 CCDC40 C9orf40 NME2 SMAP1 RAB2B MAST4 OPLAH DSCAML1 PRPF38A OAZ1 H4C1
POLR1G KMT2B RMND5B TMEM38B DOCK6 PDSS2 TAX1BP3 POLR2J ARSF VOPP1 EMC3 SYNE1 PIM1 ADPRS FBXO33 PIGO TTPAL NDUFA2 WBP4 UQCRQ FAM53A ZNF143 H2AZ1 MRPS15 MYRF
RUNDC3A SEL1L3 FAM8A1 ZNF487 USP27X UMODL1 STK17B BSX CLHC1 LAMA5 TBC1D20 RASGEF1C SMARCA4 FGD6 FAF1 TPM4 NOCT GRB2 PIGB USP35 DNM1 PDCD10 LGR4 HEATR5A FGG
JMJD1C CBLN3 COMMD3 MORC2 PI4KA YWHAZ GREB1 RHOD PRELID2 SLC22A11 BANF1 LCP2 SPC25 UXS1 CBX5 SDCBP2 SGK1 ECE1 ADAMTS9 PDAP1 TEAD4 MTMR10 TRAPPC14 CHRNA4 SIK2
RMC1 OTOA RNF43 RFC2 RALGDS SLC2A4 SCNM1 KLHL23 ACVR1B FBXO44 SENP7 RPL19 DENND1C WDR41 PCDHGB7 CDIN1 FST GPR17 SGO1 ELOVL6 USP16 EIF3E CORO6 PCDHGB4 MTARC2
SLC16A3 C2CD3 ZNF813 ERMAP NAA38 RARB MIMS2 EIF4A1 G6PD ITGA3 CXorf58 SLC35D2 APOC4 SSNA1 CATSPERG PIK3C3 ZNF628 AKAP19 YIF1A IGFL4 GAPVD1 AAK1 MIGA2 ATP6V1H DNAL1
HNRNPA2B1 PEDS1-UBE2V1 CCDC59 AAR2 RHOF C12orf76 NTHL1 BOK SLC39A5 NKAP MXD4 MAGI1 TRAPPC2L TTLL8 RTN4RL1 ASH2L HDAC11 OSBPL9 ZNF367 DRC2 PLK4 POLE2 NFIA AVIL UQCC5
CORO2A SMAD5 RPF2 LONRF3 EXOSC2 GRAMD1A GTF3C2 FRAT1 RASGRF1 UBE2S LSM2 TNFRSF21 IMMP1L ITSN1 ERAL1 SRM CLN6 APTX POLI HDAC8 CLIC1 TRMO WDR83 HDAC5 CBX2
CUTC TMEM134 MRPL38 TYW1B POM121C NOTCH2NLA PRCP MTA2 TMEM91 ZNRF3 RPP14 NTAN1 EYA3 NUSAP1 PIGU POLR1E SRP19 USP13 CNPY2 PPP2R5C MYO7A ZFPL1 FAM86B1 REV1 HEXD
DRAM2 SPAG9 GRIA2 MAP2K3 SDC2 BUD13 CCT7 IQSEC1 UTS2B UTP11 IGF1R OGFOD2 SH2D5 PWWP3A KLC4 F10 TUBB4B TCP1 RBMX CHN2 RHPN1 ZNG1C NR5A2 TLE2 SPSB1
PC CEP170 SLC22A5 RAB26 SPOCD1 HEATR5B BTAF1 SEMA3D NOC2L DEDD EPS15 ARHGAP11A SH3KBP1 ZKSCAN2 MDM2 UNC119B HERPUD2 VPS26B GPC6 MIX23 ZBED8L IPO13 ARF6 DYM ST3GAL6
ZNF45 SGF29 RNF113A SEPTIN5 DCTN5 MBD5 NCAPD2 NAPA PDHX LIG4 CYB561D2 ZBTB17 CXCL8 ADPGK CIMIP2C ACY3 PSMD12 IL1R1 LCN8 BBOF1 MUC1 PAXBP1 ADAT3 HYPK NUMB
KLF3 TMCC1 INTS3 IFT88 C7orf25 SLC41A2 MYO15B FGFR2 COG8 RWDD2A PNPLA2 SLC46A1 SORL1 FAM117B AMBRA1 GSTM3 DEFB121 ZSCAN26 SP3 NKX3-2 AGO1 ARL2 SLC25A3 APOBEC3G SULT1C2
